Organism: Homo sapiens
Source: ChEA3 tissue library, innate immunity
Content: genes co-expressed with the factor in samples of this tissue

Co-expressed genes (300):
TOP2B, EIF4G3, NSD3, NUCKS1, RPRD1A, SACS, STAU2, CBX5, PTPN11, CLASP1, ARHGAP35, PIP4K2B, NUDT3, DHX40, NF1, ZKSCAN1, MATR3, TPR, AP2B1, MTX3, SEPTIN2, NONO, CANX, PTPRG, ZNF664,
ZNF532, LIX1L, TP53BP1, PRRC2B, CKAP5, ADGRA3, ZFYVE9, HLTF, ATRX, PJA2, SERBP1, ZNF521, ADAM22, ZFP90, CBX1, ROBO1, CMTM4, ACACA, TTC3, SEPTIN7, FOXP2, TMTC2, KCTD3, QKI, SPTBN1,
NSD2, STK39, FAT1, MIB1, SDK1, AFAP1, TEAD1, CASD1, TRIM2, DYNC1H1, PCDHB2, PLCH1, ABI2, TSPAN18, ADGRL2, TMTC4, HNRNPU, ARHGEF9, CLCN3, TNKS, SEPTIN11, SMC3, BCL9, IPO9, YLPM1,
BICD1, ZEB1, MSL1, PHF14, KDM3B, GSK3B, DLG5, CAMK2D, SMARCC2, ANKRD50, MCC, SCAMP1, RBFOX2, MARCHF6, USP22, NAP1L1, UNC119B, ADCY6, HACE1, KIAA1549L, ADGRL3, SPIN1, PTPRN2, DYNC2H1, MID1,
CASC3, WASF1, ATP2B4, KCNQ3, PPP2R5E, PIK3R3, ANK2, MAGI3, TCAF1, CEP97, EFNB2, ZNF536, MAGI1, DDAH1, SEMA6A, FAM199X, DPP10, PCDHGB4, FNBP1L, SOX9, SEC63, SCRN1, TMOD2, PCLO, GRIA3,
BOD1L1, MEGF10, FER, DACH1, PREPL, YWHAZ, PCDHB5, BSN, MPDZ, FZD3, ABAT, SYT11, KLF7, SLC35F1, GRIA1, CSRNP3, ADGRB3, ZNF292, CLSTN1, HNRNPA2B1, DYNC1LI2, MAP6, CEP290, ZIC3, HACD3,
TSPYL4, TENM3, ERBB4, PGAP4, AGAP1, KIAA1958, JAM2, AFDN, CTPS2, NR2F2, PCDH7, MEX3A, LRRC4C, MYH10, RCN2, PCNX4, APBA2, MAP2, ZMYM4, KIAA1549, NREP, ADCY1, THSD7A, MAPK10, DCLK2,
PTPRD, DZIP1, SGCE, POU3F2, NRCAM, SLAIN1, SGCB, SPAST, ZSWIM5, WNT3, PTPRZ1, PCDHGB6, SCN3A, CASTOR3P, GRIA4, ZNF608, PPP1R9A, PNMA2, NEO1, POU3F4, WDR27, RFX3, PTPN21, UBE3A, PLCB1,
CTNND2, OGA, MMP16, PCYT1B, STOX2, SLC30A9, MYEF2, COL4A5, GLI3, WASF3, PAX3, HNRNPR, SCRN3, SEPTIN3, CHD7, PTPRF, ZIC4, RAB6B, NCKAP1, ZIC5, NBEA, ZC3H13, CDH2, RP3-403A15.5, ZNF354C,
ZIC1, FBXW11, FIGN, SLC10A4, LRRN3, CAP2, CXADR, TTBK2, PARD3B, GPM6B, SNCAIP, VGLL4, EPB41L4B, ATAD1, NOVA2, CAMK4, LRP6, CACNA2D1, TOX3, TMEM47, ITSN1, PGAP1, CASK, GPRASP2, ZNF423,
C14orf132, PPFIA3, NCAM2, GAB1, B3GALNT1, GRID2, ST8SIA1, DAB1, AKAP6, ST8SIA2, KIF5C, PRKCI, ZNF711, VANGL2, LRATD2, PCDH10, PFN2, HMGN1, MSI2, PLXNA2, TMEM200C, DLG3, FBXO11, ENAH, FAT3,
RUFY3, NOS1AP, SOBP, ARHGAP21, ASXL3, EML5, CACHD1, KIF1A, YES1, DDX6, VGLL3, IGFBPL1, MN1, ARHGEF25, MBOAT2, CRB2, TFAP2B, KIF5A, CCDC102B, DENND5B, EHBP1, EGLN1, CLASP2, LRP4, SERTAD4

Transcription factor: TCF12 (transcription factor 12)
